# system development

Organism: Homo sapiens
Source: Gene Ontology annotations
Aspect: biological process
Further genes annotated only to more specific terms: 2643
Evidence codes: IBA biological aspect of ancestor; IEA electronic annotation

The process whose specific outcome is the progression of an organismal system over time, from its formation to the mature structure. A system is a regularly interacting or interdependent group of organs or tissues that work together to carry out a given biological process.

Genes annotated directly (2):
- DPPA2 (developmental pluripotency associated 2): involved in, IBA
- DPPA4 (developmental pluripotency associated 4): involved in, IBA

Genes annotated directly: involved in, IEA (68):
DLL4 FOXE1 APAF1 FOXE3 RAB23 IFT54 JARID2 HNF1B INHA FOXF2 ACTL6A NUP133 WNT7B IHH MIA3 INSR WNT2 WNT2B CER1 CHRD FBXW7 JAG1 LEPR FZD5 FOXP2
GATA2 SIM1 HOXB3 LHX1 RASA1 INHBA CTNS GATA1 EGR3 KIF26B GATA6 EPHB1 SALL2 LRP4 LAMA5 PAX2 JAM3 FOXP1 WNT7A HES5 ATOH1 VCAN CACNA1C NOTCH2NLR BMPER
UBE3A NTRK3 PITX2 SIM2 IGSF3 CD44 LAMB4 NBPF26 BMP5 ITGA3 NAGLU FOXF1 ATOH7 KIF26A WNT3 PAX4 PSPN GATA3

Identifier: GO:0048731
Parent terms: is a anatomical structure development; part of multicellular organism development
Child terms with annotated genes: skeletal system development (309); urogenital system development (28); vasculature development (329); immune system development (97); nervous system development (1735); central nervous system development (726); peripheral nervous system development (55); ventricular system development (9); limbic system development (68); preganglionic parasympathetic fiber development (11); endocrine system development (69); exocrine system development (13); autonomic nervous system development (33); enteric nervous system development (11); sympathetic nervous system development (17); parasympathetic nervous system development (13); sensory system development (257); digestive system development (83); pharyngeal system development (25); respiratory system development (80); hepaticobiliary system development (91); reproductive system development (155); renal system development (212); circulatory system development (628)
